GO term: establishment of mitotic spindle localization
Species: Danio rerio
Database: Gene Ontology annotations
Description: The cell cycle process in which the directed movement of the mitotic spindle to a specific location in the cell occurs.
Identifier: GO:0040001
Synonyms: establishment of mitotic spindle localisation; mitotic spindle positioning; mitotic spindle positioning or orientation; spindle positioning involved in mitotic cell cycle
Parent terms: is a establishment of spindle localization; is a microtubule cytoskeleton organization involved in mitosis
Child terms with annotated genes: establishment of mitotic spindle orientation (15)
Aspect: biological process
Evidence codes: IBA biological aspect of ancestor; IEA electronic annotation; IMP mutant phenotype

Genes annotated directly (4):
- clasp2 (cytoplasmic linker associated protein 2): involved in, IBA
- diaph2 (diaphanous related formin 2): acts upstream of or within, IMP PMID:23201782
- nusap1 (nucleolar and spindle associated protein 1): involved in, IEA; IBA
- rhoab (ras homolog gene family, member Ab): acts upstream of or within, IMP PMID:23201782

Further genes annotated to more specific terms (15):
- dctn1b (dynactin subunit 1b)
- hoxb1b (homeobox B1b)
- ift88 (intraflagellar transport 88 homolog)
- ndel1a (nudE neurodevelopment protein 1-like 1a)
- ndel1b (nudE neurodevelopment protein 1-like 1b)
- numa1 (nuclear mitotic apparatus protein 1)
- odad3 (outer dynein arm docking complex subunit 3)
- pafah1b1a (platelet-activating factor acetylhydrolase 1b, regulatory subunit 1a)
- pafah1b1b (platelet-activating factor acetylhydrolase 1b, regulatory subunit 1b)
- prkci (protein kinase C, iota)
- scrib (scribble planar cell polarity protein)
- spdl1 (spindle apparatus coiled-coil protein 1)
- vangl2 (VANGL planar cell polarity protein 2)
- wnt11f2 (wnt 11, family member 2)
- wtip (WT1 interacting protein)
